Organism: Caenorhabditis elegans
Source: Alliance of Genome Resources disease annotations
Evidence codes: IEA electronic annotation

Associated genes (1):
- egl-15 (Myoblast growth factor receptor egl-15;receptor protein-tyrosine kinase): implicated via orthology, IEA based on FGFR2 (Hsa)

Disease: ulcer of lower limbs
A chronic ulcer of skin where the ulcer is not a decubitus ulcer.
Identifier: DOID:8529
Synonyms: Ulcer of ankle; Ulcer of calf; Ulcer of heel and midfoot; Ulcer of thigh
Parent terms: is a chronic ulcer of skin
